Organism: Homo sapiens
Source: Harmonizome dataset HMDB Metabolites of Enzymes
Set type: metabolite
Association: protein-metabolite associations by manual literature curation
Measurement: association by literature curation

Genes (34):
- APOA1 (apolipoprotein A1)
- APOA4 (apolipoprotein A4)
- APOA5 (apolipoprotein A5)
- APOB (apolipoprotein B)
- APOC3 (apolipoprotein C3)
- APOE (apolipoprotein E)
- CD36 (CD36 molecule (CD36 blood group))
- CEL (carboxyl ester lipase)
- CES1 (carboxylesterase 1)
- CETP (cholesteryl ester transfer protein)
- CPT1A (carnitine palmitoyltransferase 1A)
- CPT1B (carnitine palmitoyltransferase 1B)
- CPT2 (carnitine palmitoyltransferase 2)
- DGAT1 (diacylglycerol O-acyltransferase 1)
- DGAT2 (diacylglycerol O-acyltransferase 2)
- LIPA (lipase A, lysosomal acid type)
- LIPC (lipase C, hepatic type)
- LIPE (lipase E, hormone sensitive type)
- LIPF (lipase F, gastric type)
- LIPG (lipase G, endothelial type)
- LPL (lipoprotein lipase)
- MGLL (monoglyceride lipase)
- MOGAT1 (monoacylglycerol O-acyltransferase 1)
- MOGAT2 (monoacylglycerol O-acyltransferase 2)
- MOGAT3 (monoacylglycerol O-acyltransferase 3)
- MTTP (microsomal triglyceride transfer protein)
- P4HB (prolyl 4-hydroxylase subunit beta)
- PLB1 (phospholipase B1)
- PNLIP (pancreatic lipase)
- PNLIPRP1 (pancreatic lipase related protein 1)
- PNLIPRP2 (pancreatic lipase related protein 2 (gene/pseudogene))
- PNPLA3 (patatin like domain 3, 1-acylglycerol-3-phosphate O-acyltransferase)
- PNPLA4 (patatin like domain 4, phospholipase and triacylglycerol lipase)
- SLC27A1 (solute carrier family 27 member 1)

Gene set: TG(22:4(7Z,10Z,13Z,16Z)/22:6(4Z,7Z,10Z,13Z,16Z,19Z)/22:4(7Z,10Z,13Z,16Z))
Link: http://www.hmdb.ca/metabolites/HMDB54892
